Organism: Mus musculus
Source: miEAA, miRWalk GO mature

microRNAs (2):
mmu-miR-124-3p mmu-miR-26a-5p

microRNA set: GO0060831 smoothened signaling pathway involved in dorsal ventral neural tube patterning
